GO term: immune complex clearance by monocytes and macrophages
Species: Homo sapiens
Database: Gene Ontology annotations
Description: The process of immune complex clearance by monocytes or macrophages.
Identifier: GO:0002436
Parent terms: is a immune complex clearance
Aspect: biological process
Evidence codes: TAS traceable author statement

Genes annotated directly (1):
- FCGR2B (Fc gamma receptor IIb): involved in, TAS PMID:26683154
